Organism: Homo sapiens
Source: GeneSigDB
Tissue: Brain
Study organism: Human
Platform: Affymetrix human genome U133 (HG-U133A and HG-133B)
Source paper: PMID 16473350, Table11

Genes (52):
- BCL2L2 (BCL2 like 2)
- NEBL (nebulette)
- BDNF (brain derived neurotrophic factor)
- QSER1 (glutamine and serine rich 1)
- SCARB2 (scavenger receptor class B member 2)
- CBLN1 (cerebellin 1 precursor)
- ATXN7L1 (ataxin 7 like 1)
- TH (tyrosine hydroxylase)
- CEP55 (centrosomal protein 55)
- UBE2D1 (ubiquitin conjugating enzyme E2 D1)
- NR4A2 (nuclear receptor subfamily 4 group A member 2)
- ALDH1A1 (aldehyde dehydrogenase 1 family member A1)
- COBLL1 (cordon-bleu WH2 repeat protein like 1)
- DRD2 (dopamine receptor D2)
- PAQR6 (progestin and adipoQ receptor family member 6)
- RCAN2 (regulator of calcineurin 2)
- GRM8 (glutamate metabotropic receptor 8)
- KCNJ6 (potassium inwardly rectifying channel subfamily J member 6)
- TRIM9 (tripartite motif containing 9)
- EPHA5 (EPH receptor A5)
- STK17A (serine/threonine kinase 17a)
- IL17RC (interleukin 17 receptor C)
- PLS3 (plastin 3)
- SLC17A6 (solute carrier family 17 member 6)
- CALB1 (calbindin 1)
- PPEF2 (protein phosphatase with EF-hand domain 2)
- RRAS2 (RAS related 2)
- SNCA (synuclein alpha)
- CORIN (corin, serine peptidase)
- IGF1 (insulin like growth factor 1)
- ISCA1 (iron-sulfur cluster assembly 1)
- PHLDA1 (pleckstrin homology like domain family A member 1)
- PITX2 (paired like homeodomain 2)
- RET (ret proto-oncogene)
- PITX3 (paired like homeodomain 3)
- PPP1R3C (protein phosphatase 1 regulatory subunit 3C)
- COPG2 (coat protein complex I subunit gamma 2)
- GABRB1 (gamma-aminobutyric acid type A receptor subunit beta1)
- CLDN11 (claudin 11)
- CHRNA7 (cholinergic receptor nicotinic alpha 7 subunit)
- NUP62CL (nucleoporin 62 C-terminal like)
- MYRIP (myosin VIIA and Rab interacting protein)
- PCDH11Y (protocadherin 11 Y-linked)
- SLC18A2 (solute carrier family 18 member A2)
- SLC6A3 (solute carrier family 6 member 3)
- ARHGAP6 (Rho GTPase activating protein 6)
- CADPS2 (calcium dependent secretion activator 2)
- FOXB1 (forkhead box B1)
- FOXA1 (forkhead box A1)
- ERBB4 (erb-b2 receptor tyrosine kinase 4)
- DLK1 (delta like non-canonical Notch ligand 1)
- RBMS1 (RNA binding motif single stranded interacting protein 1)

Signature: Brain_Jrgensen05_59genes
Table 1. Genes up-regulated in the ventral tegmentum VT and DT refer to the average probe signal from ventral and dorsal tegmental samples respectively. Finally  in the last column  the change in gene expression expressed as VT/DT. Probes with less than a 1.5 change are listed in Table 4 as supplementary information. Genes in bold are verified by literature as differentially expressed (see Results for references)  whereas genes analyzed by Q-PCR in Fig. 4 are marked by an asterisk
